Organism: Rattus norvegicus
Source: miEAA, miRWalk GO mature

microRNAs (1):
- rno-miR-34a-5p

microRNA set: GO0045687 positive regulation of glial cell differentiation
